GO term: establishment or maintenance of cell polarity regulating cell shape
Species: Caenorhabditis elegans
Database: Gene Ontology annotations
Description: Any cellular process that results in the specification, formation or maintenance of a polarized intracellular organization or cell growth patterns that regulate the shape of a cell.
Identifier: GO:0071963
Parent terms: is a establishment or maintenance of cell polarity; is a regulation of cell shape
Aspect: biological process
Evidence codes: IBA biological aspect of ancestor

Genes annotated directly (1):
- pat-6 (Paralyzed arrest at two-fold protein 6): involved in, IBA
